Organism: Homo sapiens
Source: Harmonizome dataset GeneRIF Biological Term Annotations
Set type: biological term
Association: gene-biological term associations from literature-supported statements describing functions of genes
Measurement: association by literature curation

Genes (169):
WDR35, CARD14, TGFBR1, GDF11, TMX2, ITGB1, LGI1, IL3, IFNG, METAP1, CD300LF, ITGA5, MXRA8, CDKN1A, PARK7, CYP2C9, TNFRSF9, FCRL1, TM4SF4, TNFSF11, TGIF1, TNFRSF11A, IRF1, RORA, TNFRSF14,
IL17RA, CRISP2, G6PD, ACOT13, DIP2A, MFSD2A, NFKB1, NDRG2, GMIP, IL10, PTGS2, TGFBR3, PAX6, TNFRSF17, LIF, ARFGAP1, SERPINA1, CYP1A2, DHRS7, SRPRB, APC, MTDH, NFATC3, TRPV5, VWC2L,
INHA, KIRREL2, INHBA, KIF7, YY1, OTUB2, CPA2, MEST, GDF15, BMPR2, IFNW1, DLX1, RASSF1, CD9, MTM1, MAGEA12, MMP26, ITGA3, CYP17A1, SNRNP200, TNF, FTO, PDXP, TNFSF14, SOX3,
ACVR1, OGT, IFNA2, TNFRSF1A, SLC9A1, ZNF23, IL33R, RNASE3, CYP3A4, CD81, SGMS2, MOK, RASSF2, DNAJB6, RASL10B, IL6R, HINT3, TGFBR2, IL6, DNAAF1, IL5, AGR2, CD63, RUVBL2, LARP6,
BOC, SIRPG, ERAP1, BMP2, F11R, CYP2D6, SMARCA4, TNFSF13B, LPXN, TNFRSF10A, CNTNAP2, SLC8B1, CSF2, ICAM1, TRPV6, SERPINE1, ABCB1, RCC1, PRKCE, MFSD2B, TRAF6, FCHO2, ADI1, CYP2C19, CLIC1,
CDX2, CTNND2, NR1H4, JUN, BMP4, BBS12, SGMS1, MIR130A, MLYCD, IGF1R, IPO9, VDR, VSTM1, TRPC3, DOCK1, PAX3, PCTP, KEAP1, TNFRSF10B, NODAL, CLMP, TNFRSF1B, EIF4A1, RORC, LYNX1,
TRIM33, NR4A2, FSTL1, CASR, TNFSF9, RSAD2, GPM6B, CRYBG1, TSPAN1, TXNDC12, GYS1, TNFSF10, FEN1, SERPINB3, VSIG4, TGFB1, VWA2, CD151, CD19

Gene list: superfamily
